Drugs and their targets in the Therapeutic Target Database (DSigDB)
Organism: Homo sapiens

Arry-380: drug s of ERBB2
CHEMBL393014: inhibitor of ERBB2
CHEMBL428206: inhibitor of ERBB2
AZD8931: inhibitor of ERBB2; drug s of ERBB2
LITHOCHOLIC ACID: multitarget of ERBB2; drug s of ERBB2
CHEMBL284485: inhibitor of ERBB2
CP-724714: inhibitor of ERBB2; drug s of ERBB2
CHEMBL601040: inhibitor of ERBB2
CHEMBL238828: inhibitor of ERBB2
TAK-285: inhibitor of ERBB2; drug s of ERBB2
CHEMBL287591: inhibitor of ERBB2
CHEMBL31815: inhibitor of ERBB2
Afatinib: multitarget of ERBB2, EGFR; inhibitor of ERBB2, EGFR; drug s of ERBB2, EGFR
Lapatinib: multitarget of ERBB2, EGFR; inhibitor of ERBB2, EGFR; drug s of ERBB2, EGFR
873837-23-1: multitarget of ERBB2, EGFR; inhibitor of ERBB2, EGFR; drug s of ERBB2, EGFR
Neratinib: inhibitor of ERBB2, KDR, EGFR; multitarget of ERBB2, EGFR; drug s of ERBB2, EGFR
Mubritinib: multitarget of ERBB2, EGFR; inhibitor of ERBB2, EGFR; drug s of ERBB2, EGFR
Lapatinib Ditosylate: inhibitor of ERBB2, EGFR
Lapatinib ditosylate hydrate: multitarget of ERBB2, EGFR; inhibitor of ERBB2, EGFR; drug s of ERBB2, EGFR
AG 213: inhibitor of ERBB2, EGFR
Merimepodib: multitarget of ERBB2, EGFR; inhibitor of ERBB2, EGFR; drug s of ERBB2, EGFR
pd 168393: inhibitor of ERBB2, EGFR
cl-387785: inhibitor of ERBB2, ERBB4, EGFR
8-n-heptylnaringenin: inhibitor of ESR1
CHEMBL481189: inhibitor of ESR1
estrone: agonist of ESR1; drug s of ESR1
GW7604: antagonist of ESR1
QUINESTROL: modulator of ESR1; drug s of ESR1
8-n-nonylnaringenin: inhibitor of ESR1
CHEMBL191714: inhibitor of ESR1
2,3-Diphenylindole: inhibitor of ESR1
Gestrinone: drug s of ESR1
danazol: antagonist of ESR1; drug s of ESR1
CHEMBL1088485: inhibitor of ESR1
Tamoxifen ethyl bromide: inhibitor of ESR1
chlorotrianisene: drug s of ESR1
CHEMBL1085429: inhibitor of ESR1
tamoxifen: antagonist of ESR1; drug s of ESR1
Lasofoxifene: modulator of ESR1; drug s of ESR1
dienestrol: agonist of ESR1; drug s of ESR1
